GO term: GPI anchor phospholipase C activity
Species: Mus musculus
Database: Gene Ontology annotations
Description: Catalysis of the reaction: glycoprotein phosphatidylinositol + H2O = phosphatidate + glycoprotein inositol, by cleavage of the  first phosphodiester bond between the phosphate and glycerol.
Identifier: GO:0140335
Synonyms: glycoprotein phospholipase C activity; glycosylphosphatidyl inositol-anchor protein phospholipase C activity; GPI-PLC activity
Parent terms: is a C-type glycerophospholipase activity
Aspect: molecular function
Evidence codes: IEA electronic annotation; ISO sequence orthology; ISS sequence or structural similarity

Genes annotated directly (3):
- Gdpd2 (glycerophosphodiester phosphodiesterase domain containing 2): enables, ISS (has input UniProtKB:P26992); IEA; ISO
- Gdpd4 (glycerophosphodiester phosphodiesterase domain containing 4): enables, ISS; IEA; ISO
- Gdpd5 (glycerophosphodiester phosphodiesterase domain containing 5): enables, ISS; IEA
